Organism: Homo sapiens
Source: Human Phenotype Ontology gene annotations

Genes with this phenotype in their diseases (6):
- ATP5F1D (ATP synthase F1 subunit delta): mitochondrial complex V (ATP synthase) deficiency, nuclear type 5 (OMIM:618120, 1/2)
- HMGCL (3-hydroxy-3-methylglutaryl-CoA lyase): 3-hydroxy-3-methylglutaric aciduria (OMIM:246450, 9/10)
- IVD (isovaleryl-CoA dehydrogenase): Isovaleric acidemia (ORPHA:33, frequent)
- MMAA (metabolism of cobalamin associated A): methylmalonic aciduria, cblA type (OMIM:251100, 1/1)
- MRPL3 (mitochondrial ribosomal protein L3): combined oxidative phosphorylation defect type 9 (OMIM:614582, 1/1)
- PNPLA8 (patatin like domain 8, phospholipase A2): mitochondrial myopathy-lactic acidosis-deafness syndrome (OMIM:251950, 1/1)

Phenotype: Elevated serum anion gap
An abnormally high value of the serum anion gap (the sum of serum chloride and bicarbonate concentrations subtracted from the serum sodium concentration).
Identifier: HP:0031962
Parent terms: is a Abnormal serum anion gap
